Organism: Homo sapiens
Source: ChEA3 tissue library, osteoblast
Content: genes co-expressed with the factor in samples of this tissue

Co-expressed genes (299):
ADGRA2, SPRY1, AC234582.2, MAP2, ITPKC, PNMA8B, SLC2A10, IRS2, RP11-329A14.1, MAGEL2, NIPAL4, GRAMD1A, SOCS1, RPL36A-HNRNPH2, ISL2, TECPR2, MAMDC2, FBLN5, CHKB-CPT1B, GRK5, HOXC12, OPRL1, ADAMTS7P1, AEBP1, MAB21L1,
MTSS2, MAOA, ADRA1B, SRRM3, CFAP126, OBSCN, PTK2B, CCDC102A, ACVRL1, ARHGEF25, BMF, DAB1, SOD3, ACSS1, PCDH8P1, FBN2, AMN, CEBPB, FOXF1, HSPB3, SLC5A2, ZBTB16, COL7A1, TBKBP1, HIF3A,
TM6SF2, ZNF497, ADAM33, RP11-162P23.2, PRR5, MARCHF10, TNFSF13B, SALL1, CLDN7, CHST7, AGRN, TCIM, FBLN1, RBPMS, RNASEK-C17orf49, MASP1, EHD3, KLF15, TBX4, DKK1, CEBPD, OSR2, CSPG4P5, ZNF775, RASL12,
APCDD1, CACFD1, F10, SIX5, RASL11B, SIM1, MEIS1, LRRC24, ADGRD1, TNS3, ANO4, OLFM4, SYPL2, THRA, EPHB6, RIPOR3, BHLHE22, ADH1A, ADH1B, COL16A1, PISD, ADHFE1, TBX5, RASL11A, ALDH1A1,
RP11-78F17.3, ECE1, NYNRIN, PDK4, PAX3, SLC22A17, RSPO3, AC114755.3, TPRA1, MAML3, IRAK3, JAK3, CHRDL1, ZFP36, POM121L3P, MYPOP, CDC42EP5, FOXF2, RP11-111F16.2, PIK3R1, RP11-574F21.3, SSPOP, RP13-88F20.1, EDNRB, GRIN2D,
MIR1915HG, S1PR3, FAM167B, CRABP1, PGM5P4, ZNF519P3, RP3-509I19.1, SMPDL3A, CYP7B1, REXO1L2P, STOM, HDAC7, MIA-RAB4B, BRINP2, RTN2, OR7D4, FBLN2, ADCY3, SCN1B, NADK, DPT, RP11-691N7.6, EBF4, TSPOAP1, SHROOM3,
RP11-1035H13.3, OBSL1, EIF4BP2, CD7, TWIST2, ADM, TLE1, FBXL12, FZD2, MYO16, PCDH8, RP11-589F5.4, TRIP10, ZFPM1, FLT1, TNFSF12, PGM5, RRAS, FRAS1, CHST2, CD81, METTL25B, LDB1, SH3BP2, NR2F6,
TMOD1, ZCCHC3, BCRP1, CHRM2, PPP1R3F, AVIL, RGCC, C1QTNF7, CFD, ZNF703, MBL3P, CPT1B, HECW1, MBL1P, SLC10A6, PER1, TTTY25P, GBGT1, LMTK3, LINC02572, SNX19P2, SLC26A6, RAB3D, COL18A1, ZFP36L1,
TMEM79, PLEKHA6, ACKR4, CTD-2545G14.7, PLEKHH3, HSD17B1P1, SAA2-SAA4, GALNT15, STAT5B, MAU2, RASGRP2, ASTN1, SLC12A9, CPXM2, ZNF865, BICRA, S1PR2, CDC20P1, NAPRT, TPCN1, SIN3B, AC018738.2, PLXNC1, MGAT1, NKX6-2,
PARP4P2, RBMS1P1, DKK3, SFRP1, PRSS59P, GLUL, APOD, GRIA1, ROM1, OR7E4P, TWIST1, CCDC71L, SHC3, CLIC6, CAMK2N1, CNNM1, PGGHG, CDIPT, AADACL4, SLC40A1, NID1, MAP6, OBSCN-AS1, AC098831.4, KLHDC8B,
ZNF319, PDE4A, NFIA, RP11-446H18.1, GJD3, TRIM6-TRIM34, CAPN3, COL27A1, IL15RA, C1R, TBX3, PRIMA1, PLD3, INTS15, SOD2, TNIP2, RP11-396M11.1, HSD11B1, SCARF2, SORBS1, LYPD3, PTK7, PLXNB1, FBXO6, SLC2A9,
POU2AF3, FASTK, TRIM35, CIMAP1B, IRX1, TMEM35B, FAM107A, C3, IRF2BPL, TMEM25, HOXD12, PLCD3, PPARG, IL32, MAP3K10, GPRC5B, HOXD11, IKBKGP1, VSIG10L, TMEM129, LTBP4, HR, RP4-725G10.3, MAGEC2

Transcription factor: MEIS3 (Meis homeobox 3)
